Amoeba proteus: curated Gene Ontology annotations
Source: UniProt-GOA
Evidence codes: ISS sequence or structural similarity

methionine adenosyltransferase activity (molecular function, GO:0004478)
- metK (S-adenosylmethionine synthase): enables, ISS
